Organism: Homo sapiens
Source: Harmonizome dataset DrugBank Drug Targets
Set type: drug
Association: protein-drug associations by manual literature curation
Measurement: association by literature curation

Genes (11):
- ADRA1A (adrenoceptor alpha 1A)
- ADRA1B (adrenoceptor alpha 1B)
- ADRA1D (adrenoceptor alpha 1D)
- ADRA2A (adrenoceptor alpha 2A)
- ADRA2B (adrenoceptor alpha 2B)
- ADRA2C (adrenoceptor alpha 2C)
- ADRB2 (adrenoceptor beta 2)
- CALM1 (calmodulin 1)
- SLC22A1 (solute carrier family 22 member 1)
- SLC22A2 (solute carrier family 22 member 2)
- SLC22A3 (solute carrier family 22 member 3)

Gene list: Phenoxybenzamine
Link: http://www.drugbank.ca/drugs/DB00925
